# brown fat cell proliferation

Organism: Homo sapiens
Source: Gene Ontology annotations
Aspect: biological process
Evidence codes: IEA electronic annotation

The multiplication or reproduction of brown fat cells by cell division, resulting in the expansion of their population. A brown fat cell is a fat cell found the thermogenic form of adipose tissue found in newborns of many species.

Genes annotated directly (2):
- DIO3 (iodothyronine deiodinase 3): involved in, IEA
- SQSTM1 (sequestosome 1): involved in, IEA

Identifier: GO:0070342
Synonyms: brown adipocyte proliferation; brown adipose cell proliferation
Parent terms: is a fat cell proliferation
